Relations of Homo sapiens UBL3 in MSigDB transcription factor motif sets, through Pathway Commons

UBL3 has its expression controlled by CBFA2T2; CBFA2T3; CUX1; ESRRA; FOXF2; FOXO1; FOXO4; GATA1; GTF3A; ITGAL; NR1H4; POU3F2; RORA; RUNX1; SF1; STAT1; STAT4; TP53; YY1.